autosomal dominant hypophosphatemic rickets
Rattus norvegicus, Rat Genome Database disease ontology annotations

A rickets characterized by low levels of serum phosphate and elevated levels of ALP and phosphaturia and that has material basis in autosomal dominant inheritance.

Identifier: DOID:0050948
Synonyms: ADHR; autosomal dominant hypophosphatemia; hypophosphatemic rickets, dominant; vitamin D-resistant rickets, autosomal dominant
Parent terms: is a autosomal dominant disease; is a Familial Hypophosphatemic Rickets
Evidence codes: ISO sequence orthology; ISS sequence or structural similarity

Genes annotated directly (1):
- Fgf23 (fibroblast growth factor 23): ISO from CTD; ISO from OMIM; ISO from ClinVar PMID:11062477; 3 more
